# pulmonary hypertension

Organism: Homo sapiens
Source: Alliance of Genome Resources disease annotations
Evidence codes: IAGP association of genotype and phenotype; IDA direct assay; IEA electronic annotation; IEP expression pattern; IGI genetic interaction; IMP mutant phenotype

A hypertension characterized by an increase of blood pressure in the pulmonary artery, pulmonary vein or pulmonary capillaries.

Associated genes (242):
- PTGDR2: marker, IEP PMID:29970474
- SMAD6: marker via orthology, IEA based on Smad6 (Rno)
- HIF1A: marker via orthology, IEA based on Hif1a (Rno)
- HSPA1B: implicated, IAGP PMID:19351530
- CTSS: implicated via orthology, IEA based on Ctss (Rno)
- PDE5A: implicated via orthology, IEA based on Pde5a (Rno)
- IL23R: implicated, IAGP PMID:19918037
- NOX1: marker via orthology, IEA based on Nox1 (Rno) | implicated via orthology, IEA based on Nox1 (Rno)
- SERPINA1 (serpin family A member 1): implicated via orthology, IEA based on Serpina1 (Rno) | marker, IEP PMID:17444595
- ATP2A2: marker via orthology, IEA based on Atp2a2 (Rno) | implicated, IDA PMID:23804254
- TOP2A: marker via orthology, IEA based on Top2a (Rno)
- NPPA: implicated via orthology, IEA based on Nppa (Rno)
- EDN2: marker, IEP PMID:10598486
- ADM: implicated, IDA PMID:14718403
- SLC2A4: marker via orthology, IEA based on Slc2a4 (Rno)
- MIF: marker, IEP PMID:18618071
- EGFR: implicated via orthology, IEA based on Egfr (Rno) | marker, IEP PMID:21492463
- HP: marker, IEP PMID:19703762; IEP PMID:19023114; IEP PMID:2043024 | implicated, IDA PMID:25656991
- MYC: implicated via orthology, IEA based on Myc (Rno)
- CCL5: marker, IEP PMID:19932032
- CD86: marker, IEP PMID:19693657
- PDGFB: marker via orthology, IEA based on Pdgfb (Rno) | marker, IEP PMID:21819559
- MAPK3: implicated, IDA PMID:25907942
- TNFRSF12A: marker via orthology, IEA based on Tnfrsf12a (Rno)
- SMAD7: marker via orthology, IEA based on Smad7 (Rno)
- HAS2: marker via orthology, IEA based on Has2 (Rno)
- ACVRL1: implicated, IAGP PMID:20056902; IAGP PMID:14684682 | marker via orthology, IEA based on Acvrl1 (Rno)
- G6PD: implicated via orthology, IEA based on G6pd (Rno)
- BMPR2: implicated via orthology, IEA based on Bmpr2 (Rno) | implicated, IAGP PMID:20002458; IAGP PMID:20534176; IAGP PMID:15775752; 2 more | marker, IEP PMID:19324947
- RAMP2: marker via orthology, IEA based on Ramp2 (Rno)
- HAS1: marker via orthology, IEA based on Has1 (Rno)
- THPO: marker, IEP PMID:12487786
- MIR125A: implicated via orthology, IEA based on Mir125a (Rno)
- GOT1: marker via orthology, IEA based on Got1 (Rno)
- CASR (calcium sensing receptor): marker via orthology, IEA based on Casr (Rno)
- BCL2: marker via orthology, IEA based on Bcl2 (Rno)
- IFNGR1: marker, IEP PMID:20808962
- TERT: marker via orthology, IEA based on Tert (Rno) | marker, IEP PMID:24376652
- CDKN1A: marker via orthology, IEA based on Cdkn1a (Rno)
- CX3CL1: marker via orthology, IEA based on Cx3cl1 (Rno) | marker, IEP PMID:19948918; IEP PMID:20869263
- HDAC3: marker, IEP PMID:22711276
- LCN2: marker via orthology, IEA based on Lcn2 (Rno) | marker, IEP PMID:25076856
- EIF5A: marker, IEP PMID:38261723 | marker via orthology, IEA based on Eif5a (Rno)
- CAVIN1: implicated via orthology, IEA based on Cavin1 (Mmu)
- SMAD1: marker via orthology, IEA based on Smad1 (Rno)
- CAV1: marker via orthology, IEA based on Cav1 (Rno) | marker, IEP PMID:17470567
- PTPRD: marker via orthology, IEA based on Ptprd (Rno) | marker, IEP PMID:35848503
- H19: marker via orthology, IEA based on H19 (Rno)
- HAS3: marker via orthology, IEA based on Has3 (Rno)
- ICAM1: marker, IEP PMID:21034646
- IL1B: marker, IEP PMID:20713898; IEP PMID:20808962
- HTR1B: marker, IEP PMID:28473438
- CRP: marker, IEP PMID:22333502
- TEK: marker, IEP PMID:16917117
- MIR200A: marker via orthology, IEA based on Mir200a (Rno)
- DNM1L: marker via orthology, IEA based on Dnm1l (Rno)
- STAT3: implicated via orthology, IEA based on Stat3 (Rno)
- CYSLTR1: implicated via orthology, IEA based on Cysltr1 (Rno)
- AGTR1: implicated, IAGP PMID:19332265
- RYR3: marker via orthology, IEA based on Ryr3 (Rno)
- IFNG: marker via orthology, IEA based on Ifng (Rno)
- MAP3K7: marker via orthology, IEA based on Map3k7 (Rno)
- PECAM1: implicated via orthology, IEA based on Pecam1 (Rno)
- ESR2: implicated via orthology, IEA based on Esr2 (Rno)
- TRPC6: marker, IEP PMID:15358862
- HMGCR: implicated via orthology, IEA based on Hmgcr (Rno)
- HDAC4 (histone deacetylase 4): marker, IEP PMID:22711276
- CCDC80: implicated via orthology, IEA based on ccdc80 (Dre)
- GC: marker, IEP PMID:32041235
- ATP5PF: implicated via orthology, IEA based on Atp5pf (Rno)
- VCAM1: marker via orthology, IEA based on Vcam1 (Rno)
- VWF: implicated, IDA PMID:14507115
- THBD: marker, IEP PMID:16784493
- CXCR4: implicated via orthology, IEA based on Cxcr4 (Rno)
- RELA: marker via orthology, IEA based on Rela (Rno)
- HK1: marker via orthology, IEA based on Hk1 (Rno)
- MAPK1: implicated, IDA PMID:25907942
- KCNA5: implicated via orthology, IEA based on Kcna5 (Rno) | implicated, IAGP PMID:17267549 | marker, IEP PMID:17596340
- HMOX1: implicated, IDA PMID:20957739 | marker via orthology, IEA based on Hmox1 (Rno)
- MIR17 (microRNA 17): marker, IEP PMID:32600075
- SLC1A5: marker, IEP PMID:23794090
- CX3CR1 (C-X3-C motif chemokine receptor 1): marker via orthology, IEA based on Cx3cr1 (Rno) | implicated, IAGP PMID:16584113
- TGFB1: marker, IEP PMID:19324949 | implicated, IAGP PMID:18496036
- EDNRA: implicated via orthology, IEA based on Ednra (Rno) | marker, IEP PMID:20562228 | implicated, IMP PMID:18506008
- PTGS2: implicated via orthology, IEA based on Ptgs2 (Rno)
- PTK2 (protein tyrosine kinase 2): implicated, IAGP PMID:16244766
- ALAS1 (5'-aminolevulinate synthase 1): marker via orthology, IEA based on Alas1 (Rno)
- TP53BP1: marker, IEP PMID:24270264
- IL6: marker, IEP PMID:20713898 | implicated via orthology, IEA based on Il6 (Rno)
- IL2: marker via orthology, IEA based on Il2 (Rno)
- PDIA3: marker via orthology, IEA based on Pdia3 (Rno)
- BMPR1B: marker, IEP PMID:19324947
- DOHH: marker, IEP PMID:38261723 | marker via orthology, IEA based on Dohh (Rno)
- CP: marker, IEP PMID:32630589
- PGF: marker, IEP PMID:20040765; IEP PMID:20195855
- MIR140: marker, IEP PMID:27214554
- VIP: implicated via orthology, IEA based on Vip (Rno)
- TNF: marker, IEP PMID:16899829; IEP PMID:9628235
- EGR1: marker via orthology, IEA based on Egr1 (Rno) | marker, IEP PMID:20889906
- CCL2: marker via orthology, IEA based on Ccl2 (Rno)
- IL1RN: implicated, IDA PMID:7946395
- NOTCH1: marker, IEP PMID:34739767
- KCNN4: implicated via orthology, IEA based on Kcnn4 (Rno)
- ID1: implicated via orthology, IEA based on Id1 (Rno)
- HYAL2: marker via orthology, IEA based on Hyal2 (Rno)
- IL10: marker, IEP PMID:20713898
- TACR1 (tachykinin receptor 1): implicated via orthology, IEA based on Tacr1 (Rno)
- SMPD3: implicated via orthology, IEA based on Smpd3 (Rno)
- RYR1 (ryanodine receptor 1): marker via orthology, IEA based on Ryr1 (Rno)
- CLU: marker via orthology, IEA based on Clu (Rno)
- SLC8A1: marker, IEP PMID:17192285
- EGLN3: marker via orthology, IEA based on Egln3 (Rno)
- IL13RA2: marker, IEP PMID:20522789
- TAC1: implicated via orthology, IEA based on Tac1 (Rno)
- MIR221: marker, IEP PMID:28694128 | marker via orthology, IEA based on Mir221 (Rno) | implicated via orthology, IEA based on Mir221 (Rno)
- AGT: implicated via orthology, IEA based on Agt (Rno)
- FGFR1: implicated via orthology, IEA based on Fgfr1 (Rno)
- NPPB: marker, IEP PMID:16893710 | marker via orthology, IEA based on Nppb (Rno)
- TWIST1: marker via orthology, IEA based on Twist1 (Rno) | marker, IEP PMID:25593290
- EPAS1: implicated, IAGP PMID:18650473 | marker via orthology, IEA based on Epas1 (Rno)
- AGER: marker, IEP PMID:21041689
- HSPA1A: implicated, IAGP PMID:19351530
- CYP1A1: marker via orthology, IEA based on Cyp1a1 (Rno)
- COL1A1: marker via orthology, IEA based on Col1a1 (Rno)
- HPGD: marker via orthology, IEA based on Hpgd (Rno) | marker, IEP PMID:24657469
- CD209: marker, IEP PMID:17107989
- BDKRB2: implicated via orthology, IEA based on Bdkrb2 (Rno)
- ALOX5 (arachidonate 5-lipoxygenase): implicated, IGI PMID:31462075 | marker, IEP PMID:9445303 | implicated via orthology, IEA based on Alox5 (Rno)
- IGF1R: marker via orthology, IEA based on Igf1r (Rno)
- HIF3A: marker via orthology, IEA based on Hif3a (Rno)
- CYBA: implicated via orthology, IEA based on Cyba (Rno)
- EDN1: marker via orthology, IEA based on Edn1 (Rno) | marker, IEP PMID:20890431; IEP PMID:20498147
- VIM: marker via orthology, IEA based on Vim (Rno) | marker, IEP PMID:25593290
- CDH5: marker via orthology, IEA based on Cdh5 (Rno)
- HSP90AA4P: marker via orthology, IEA based on Hsp90aa1 (Rno)
- SOX17: implicated, IAGP PMID:30029678; IAGP PMID:33952808; IAGP PMID:30527955; 1 more | marker, IEP PMID:36913491 | marker via orthology, IEA based on Sox17 (Rno)
- DDAH1: implicated via orthology, IEA based on Ddah1 (Rno)
- PTGIR: implicated via orthology, IEA based on Ptgir (Rno) | implicated, IDA PMID:22362844
- ATP5F1A: implicated via orthology, IEA based on Atp5f1a (Rno)
- BMPR1A: marker, IEP PMID:19324947
- MIR21: marker via orthology, IEA based on Mir21 (Rno)
- NOS3: implicated via orthology, IEA based on Nos3 (Rno) | implicated, IAGP PMID:21144100; IAGP PMID:18953956; IAGP PMID:25699607 | marker, IEP PMID:21111729; IEP PMID:19912632
- SARS2: implicated, IAGP PMID:21255763; IAGP
- MTOR: implicated via orthology, IEA based on Mtor (Rno)
- MFN1: marker via orthology, IEA based on Mfn1 (Rno)
- HDAC5: marker, IEP PMID:22711276 | marker via orthology, IEA based on Hdac5 (Rno)
- UTS2 (urotensin 2): marker via orthology, IEA based on Uts2 (Rno)
- PDGFA: marker via orthology, IEA based on Pdgfa (Rno)
- IL13RA1: marker, IEP PMID:20808962
- CDKN1B: marker via orthology, IEA based on Cdkn1b (Rno)
- CD40LG: marker via orthology, IEA based on Cd40lg (Rno)
- TRPV4: marker via orthology, IEA based on Trpv4 (Rno)
- AXIN2: implicated via orthology, IEA based on Axin2 (Rno)
- PTGDR: implicated via orthology, IEA based on Ptgdr (Rno) | marker, IEP PMID:31917615
- SERPINE1: implicated via orthology, IEA based on Serpine1 (Rno) | marker, IEP PMID:18337154 | implicated, IAGP PMID:20300292
- GOT2: marker via orthology, IEA based on Got2 (Rno)
- BCL2L1: implicated via orthology, IEA based on Bcl2l1 (Rno)
- F5: implicated, IAGP PMID:20182352
- ALOX5AP: implicated via orthology, IEA based on Alox5ap (Rno) | marker, IEP PMID:9445303
- HDAC2: marker, IEP PMID:22711276
- HMGB1 (high mobility group box 1): implicated via orthology, IEA based on Hmgb1 (Rno)
- SOD2: marker, IEP PMID:20529999 | marker via orthology, IEA based on Sod2 (Rno)
- PTGER2: marker, IEP PMID:30103548
- GPX3: marker, IEP PMID:32630589
- TNC: marker via orthology, IEA based on Tnc (Rno) | implicated via orthology, IEA based on Tnc (Rno) | marker, IEP PMID:20528622; IEP PMID:16782755
- SMS: marker, IEP PMID:38261723
- ECE1: implicated via orthology, IEA based on Ece1 (Rno)
- CSF3: implicated, IDA PMID:12524378; IDA PMID:17186992
- SMAD4: marker via orthology, IEA based on Smad4 (Rno)
- FTO: marker via orthology, IEA based on Fto (Rno)
- FGF2: marker, IEP PMID:19197140 | implicated via orthology, IEA based on Fgf2 (Rno)
- PARK7: implicated via orthology, IEA based on Park7 (Rno)
- EPO: implicated, IDA PMID:22559233
- PDCD4: marker via orthology, IEA based on Pdcd4 (Rno)
- CREB1: implicated via orthology, IEA based on Creb1 (Rno)
- ITGA5: marker, IEP PMID:25593290
- AHSP (alpha hemoglobin stabilizing protein): marker, IEP PMID:35710932
- MIR145: marker via orthology, IEA based on Mir145 (Rno)
- GATA4: marker via orthology, IEA based on Gata4 (Rno)
- BIRC5 (baculoviral IAP repeat containing 5): implicated via orthology, IEA based on Birc5 (Rno) | marker, IEP PMID:15931388
- EPHX2: implicated via orthology, IEA based on Ephx2 (Rno)
- MIR675: marker via orthology, IEA based on Mir675 (Rno)
- PTGIS: implicated via orthology, IEA based on Ptgis (Rno) | implicated, IMP PMID:12019369; IMP PMID:11034952; IMP PMID:17635855; 2 more | marker, IEP PMID:32673988
- CD40: implicated via orthology, IEA based on Cd40 (Rno)
- TRPC3: marker, IEP PMID:15358862
- ANGPT1 (angiopoietin 1): marker via orthology, IEA based on Angpt1 (Rno)
- EGLN1: marker via orthology, IEA based on Egln1 (Rno)
- NFATC2: implicated via orthology, IEA based on Nfatc2 (Rno)
- COL4A1: marker via orthology, IEA based on Col4a1 (Rno)
- APLN: marker, IEP PMID:16263185
- RYR2: marker via orthology, IEA based on Ryr2 (Rno)
- PDE3A: marker via orthology, IEA based on Pde3a (Rno)
- TACR2: implicated via orthology, IEA based on Tacr2 (Rno)
- SLC39A12: implicated via orthology, IEA based on Slc39a12 (Rno)
- TGFBR1: marker, IEP PMID:25593290 | implicated via orthology, IEA based on Tgfbr1 (Rno)
- AHR: implicated via orthology, IEA based on Ahr (Rno) | marker, IEP PMID:33836606
- BMP7: marker via orthology, IEA based on Bmp7 (Rno)
- SOD3: implicated via orthology, IEA based on Sod3 (Rno)
- NOS2: marker, IEP PMID:19912632; IEP PMID:16456243 | implicated, IAGP PMID:16813666 | marker via orthology, IEA based on Nos2 (Rno)
- IL33R: marker, IEP PMID:29921553; IEP PMID:25068163
- KCNK3: implicated via orthology, IEA based on Kcnk3 (Rno)
- HDAC1: marker via orthology, IEA based on Hdac1 (Rno) | marker, IEP PMID:22711276
- MFN2: marker via orthology, IEA based on Mfn2 (Rno)
- HLA-DPB1: implicated, IAGP PMID:19165231
- ANGPT2: marker via orthology, IEA based on Angpt2 (Rno)
- MIR223: implicated via orthology, IEA based on Mir223 (Rno) | marker, IEP PMID:26084306
- MMP9: implicated via orthology, IEA based on Mmp9 (Rno) | implicated, IMP PMID:21063214 | marker, IEP PMID:16867026; IEP PMID:18355767
- PCNA: marker via orthology, IEA based on Pcna (Rno)
- GJA1: marker via orthology, IEA based on Gja1 (Rno)
- IL13: marker, IEP PMID:19799786; IEP PMID:21425123
- MB: marker via orthology, IEA based on Mb (Rno)
- NNMT: marker via orthology, IEA based on Nnmt (Rno)
- MMP1: implicated via orthology, IEA based on Mmp1 (Rno)
- SLC6A4: implicated, IAGP PMID:19556740; IMP PMID:19736308; IAGP PMID:19886858; 1 more | implicated via orthology, IEA based on Slc6a4 (Rno)
- ACKR5: marker via orthology, IEA based on Ackr5 (Rno)
- CDH2: marker, IEP PMID:25593290
- ESR1: marker, IEP PMID:20081107
- CCN2: marker via orthology, IEA based on Ccn2 (Rno)
- HSP90AA1: marker via orthology, IEA based on Hsp90aa1 (Rno)
- VEGFB: implicated, IDA PMID:12547729
- CYP2J2: implicated, IDA PMID:20118222
- HBB: implicated, IDA PMID:22975101
- TGFBR2: marker via orthology, IEA based on Tgfbr2 (Rno)
- TRPC4: implicated via orthology, IEA based on Trpc4 (Rno)
- HYAL1: marker via orthology, IEA based on Hyal1 (Rno)
- MIR143: marker, IEP PMID:26311719
- ACE2: implicated, IMP PMID:25225206
- CYBB: marker via orthology, IEA based on Cybb (Rno)
- CTNND1: marker, IEP PMID:25593290 | marker via orthology, IEA based on Ctnnd1 (Rno)
- EDNRB: marker, IEP PMID:20562228 | implicated via orthology, IEA based on Ednrb (Rno)
- CD28: marker, IEP PMID:19075187
- NOG: marker via orthology, IEA based on Nog (Rno)
- C1QTNF7: marker, IEP PMID:40504501
- SMAD9: marker via orthology, IEA based on Smad9 (Rno)
- EIF5AL1: marker via orthology, IEA based on Eif5a (Rno)
- DHPS (deoxyhypusine synthase): marker, IEP PMID:38261723
- IL33: marker, IEP PMID:29921553
- GATA6: marker via orthology, IEA based on Gata6 (Rno) | marker, IEP PMID:23583651
- SELENOP: marker, IEP PMID:32630589
- NAMPT (nicotinamide phosphoribosyltransferase): marker, IEP PMID:28202489 | marker via orthology, IEA based on Nampt (Rno)
- RHOA: marker via orthology, IEA based on Rhoa (Rno)
- FIS1: marker via orthology, IEA based on Fis1 (Rno)

Shown not to apply (1):
- SLC6A4 : not implicated, IAGP PMID:16399993

Further genes annotated to more specific terms (20):
ERG, TRIM63, EIF2AK4, CAPNS1, FBXO32, TNFSF4, ADORA2A, PTEN, MIR23A, ITGAM, APLNR, EIF2AK2, PPARG, FOXF1, CPS1, ATP13A3, EIF2AK3, FGFR2, DDIT3, ATF4

Identifier: DOID:6432
Synonyms: PHT
Parent terms: is a hypertension; is a lung disease
Child terms with annotated genes: persistent fetal circulation syndrome (5); primary pulmonary hypertension (20); pulmonary venoocclusive disease (10)
